Cell type: Epithelial cells, Skin
Species: Mus musculus
Database: singleCellBase
Papers: Defining Epidermal Basal Cell States during Skin Homeostasis and Wound Healing Using Single-Cell Transcriptomics
Tissue: Skin

Markers, PMID 32187560 (2):
- Krt14 (keratin 14)
- Krt1 (keratin 1)
